microRNA set: defense response to Gram-positive bacterium
Species: Mus musculus
Database: miEAA, miRPathDB GO Biological process mature

microRNAs (6):
mmu-miR-509-5p, mmu-miR-152-3p, mmu-miR-378a-3p, mmu-miR-148a-3p, mmu-miR-148b-3p, mmu-miR-1960
